# RNA exonuclease activity

Organism: Nakaseomyces glabratus CBS 138
Source: Gene Ontology annotations
Aspect: molecular function
Evidence codes: IEA electronic annotation

Catalysis of the sequential cleavage of mononucleotides from a free 5' or 3' terminus of an RNA molecule.

Genes annotated directly (3):
- CAGL0E02585g: enables, IEA
- CAGL0J04928g: contributes to, IEA
- CAGL0H04411g: enables, IEA

Further genes annotated to more specific terms (3):
CAGL0C01925g, CAGL0H06149g, POP2

Identifier: GO:0004532
Synonyms: exoribonuclease activity
Parent terms: is a exonuclease activity; is a RNA nuclease activity
Child terms with annotated genes: RNA exonuclease activity, producing 5'-phosphomonoesters (3); 5'-hydroxyl dinucleotide hydrolase activity (1)
